Organism: Homo sapiens
Source: Enrichr library DSigDB
Set type: genes related to a drug: targets, kinase assay hits, perturbation signatures and literature links
Resource: http://tanlab.ucdenver.edu/DSigDB/DSigDBv1.0/

Genes (29):
ALDH1A1, TAF8, ST6GALNAC4, CD53, CDCA7L, MTG1, POLA2, KAT5, TFF2, GLI2, CYP3A4, DDR2, AHR, ATP8A2, PALLD, POLG2, CD4, ACHE, ATR, TK2, RRM2B, CHEK2, NR4A2, PCNA, NR1I2,
CYP2B6, PON2, SAMHD1, AATF

Set: parathion BOSS
